Transcription factor: ZNF225 (zinc finger protein 225)
Species: Homo sapiens
Database: ChEA3 tissue library, innate immunity
Content: genes co-expressed with the factor in samples of this tissue

Co-expressed genes (300):
ZNF493, HSD17B2, KIAA2012, ZNF490, RP11-583F2.1, ZNF850, AP4S1, ZNF37A, ZNF440, SLC35D4, ZNF383, DLEU1, PDE6A, RP11-286N22.8, PLIN5, PROSER3, OPRD1, ZNF585B, ASPA, ZNF765, SLC1A6, C4orf36, XPNPEP3, SLC36A2, LRRC74B,
KIR3DX1, MRPS17P1, ADGRD2, NOS1, TMEM116, MPV17L, SEC14L6, SFXN2, TMEM78, ADGRF1, USHBP1, C4BPB, EYS, ZNF619, RP11-586D19.1, SACK1F, KLRD1, RAD51D, ZNF321P, GALR1, ZNF426, PUS7L, NANOG, ZNF829, CFAP92,
DNAJC22, ZNF557, CDKL5, XRCC2, MYO3B, AC008132.13, HYKK, FAM228B, CYB5R5, AKR1B15, CCDC125, TFAP4, ZNF169, RP11-307A17.2, MGAT4C, WTIP, TAF8, POTEI, EFCAB3, MTO1, FAM221A, DENND2C, FBXO48, TCF23, FYB2,
ZNF26, ERCC4, ZNF562, FAM153B, CFAP221, ADH4, CA5B, MYH7B, HINFP, ZNF891, SCRG1, RP11-111M22.2, GSG1, DTWD1, ZNF716, ZNF665, EFCAB11, OLA1P3, HERC2P8, CEP295, CA5A, FBXL18, ZIK1P1, NXNL2, GCNT3,
CLEC3A, PLPP2, SLC27A5, ZNF843, ZNF549, YAF2, KIF6, DDX50P1, RHD, GYG2P1, RP11-124L9.2, ANKS4B, MMS22L, ZNF396, DFFB, SEPTIN14, SLCO1A2, CFAP69, CATSPERG, TSPAN10, ACSBG1, RP5-1000K24.2, XKR9, TRIM72, ZC3H11D,
RP5-1063M23.3, RASSF6, GADL1, ZSWIM1, ZNF101, GTF2IP7, HERC2P5, NUGGC, NPFFR1, ZNF7, ZNF774, CTCFL, AC008072.1, MYLK3, CCT6B, CCDC122, MEIOC, CTD-2026D20.3, SCLY, CYP1A2, PDZD7, PTGES3L, PDE4C, ZNF506, FOXL2NB,
CYP3A5, TRMT10B, ZNF8, PCBD2, MCF2L2, CCDC198, PTPN3, TYRO3, C2orf81, PKD1L2, WFDC1, STMND1, ZNF790, RPS6KA5, TCEANC, CTD-2554C21.2, GTPBP10, ZNF430, SPINK9, TOGARAM2, ABCA9, METTL8, RDH16, ANKLE1, C2CD3,
TRIM73, PGBD4, ZYG11A, CTD-2521M24.4, SMIM31, TPH2, SLC28A2, ACSM2A, DMAC2L, SLC60A2, CCDC169, PGBD2, SLC19A4P, AC017081.1, AC017081.3, ABHD1, GLB1L3, UGT2B15, HELB, PGM5P2, SYT12, POLN, ZNF273, CYP4F8, LINC02898,
SPC25, RP11-44D5.1, GSTO2, LRRC2, PDE12, ATP1A4, ADAM32, NOL9, RASEF, ORC2, RNF125, CHP2, GNRHR2, PCDHB1, IYD, LRRC37A, AC008686.1, GPR83, MPLKIP, KIAA1328, NEK5, MOGAT3, TSSC2, ALG14, ARHGAP28,
GABPB2, TPD52L1, ZNF611, CYP4F3, PPP1R13L, TMEM212, DAPK2, ZNF587, TRAPPC2, KCNJ14, ZNF121, AC004813.1, PDE11A, SAG, GTF2IP13, GREB1, RP11-455G16.1, ERVW-1, PSMD10P2, RP11-47I22.4, LGSN, SLC9A4, CNOT2, EFCAB12, ADIPOQ,
LCLAT1, KCNG4, CCL16, KCNV1, AC073065.3, LYRM7, LMOD3, CATSPER2, INTS6, ATP8B3, GPLD1, CFAP97D1, RP11-10O17.1, WDPCP, ZNF789, PIGL, CNR2, SPATA6L, MTRFR, RAD54L2, ANKRD30B, ZNF224, TTC16, RP11-252A24.2, WDR93,
C6orf141, AC007326.1, INO80C, TAMM41, ZNF480, CLK4, HTN1, ABRAXAS1, GSTT4, RPAP2, FBXO15, ANKRD45, CDH7, SHISA9, ANKRD36BP2, MANSC1, MYO15A, AL136097.1, ZNF814, TMEM213, ZNF442, KCNA7, ZNF544, UNC13C, CORIN
